# AK1

Organism: Homo sapiens
Source: miEAA, miRTarBase mature

microRNAs (16):
- hsa-miR-3672
- hsa-miR-431-5p
- hsa-miR-129-5p
- hsa-miR-8055
- hsa-miR-215-3p
- hsa-miR-6773-3p
- hsa-miR-5691
- hsa-miR-6879-3p
- hsa-miR-924
- hsa-miR-6864-3p
- hsa-miR-500b-3p
- hsa-miR-3194-3p
- hsa-miR-4294
- hsa-miR-17-5p
- hsa-miR-6805-3p
- hsa-miR-769-5p
